Gene set: Sick Headaches
Species: Homo sapiens
Database: Enrichr library DisGeNET
Set type: genes associated with a disease
Resource: https://www.disgenet.org

Genes (9):
- LRP1 (LDL receptor related protein 1)
- TRPM8 (transient receptor potential cation channel subfamily M member 8)
- HTR2A (5-hydroxytryptamine receptor 2A)
- PRDM16 (PR/SET domain 16)
- CALCA (calcitonin related polypeptide alpha)
- SUGCT (succinyl-CoA:glutarate-CoA transferase)
- TGFBR2 (transforming growth factor beta receptor 2)
- FHL5 (four and a half LIM domains 5)
- ESR1 (estrogen receptor 1)
